Gene list: pre-malignant neoplasm
Species: Homo sapiens
Database: Harmonizome dataset DISEASES Text-mining Gene-Disease Association Evidence Scores
Description: A disease of cellular proliferation that results in abnormal growths in the body, which do not invade or destroy the surrounding tissue but, given enough time, will transform into a cancer. (Human Disease Ontology, DOID_0060071)
Set type: disease
Association: gene-disease associations from automated text-mining of biomedical literature
Measurement: association by text-mining

Genes (573):
ERBB2, ESR1, PGR, TP53, KRT5, EGFR, CDKN2A, S100A7, CDH1, BRCA1, KRT14, PDPN, CCND1, BRCA2, KRT8, PTGS2, PPP3R1, KRT80, MIB1, GP5, PCNA, PIP, ESR2, TRAF4, CD44,
MKI67, GP6, IGHG3, IDH2, MYH11, HRAS, KRT7, IDH1, SYP, PIK3CA, MUC1, CDH13, CD68, TLR7, AR, ANAPC13, S100A9, CST6, AAMP, SCGB3A1, MORF4L2, HBA2, CA9, SFN, MMP2,
EMSY, NYNRIN, KLK10, TAF1C, HBA1, KRT20, PRDM14, RASSF1, ECHDC1, FHIT, SNX24, BCL2, KIAA1671, SULF2, UPP2, NUDT2, MTDH, CD34, MMP11, ADH6, LGTN, TNC, SULT1E1, PLAUR, HGF,
CTSD, GPRASP1, ZNF79, MMP9, ARL5A, SYTL5, CHMP3, CD24, COX7C, DYNLRB2, ZNF217, TMEFF2, RUVBL1, GATA3, MUC6, CIRBP, ACP7, MMP13, LRRC15, PTEN, GTF3A, AKT1, IVL, S100Z, KRT17,
CALML3, VEGFA, BIRC5, MLANA, KRT10, CRLF3, MET, ERBB3, ACSM1, PLAU, KRT1, MUC5B, MUC2, LARS1, TRIM27, MRFAP1, NOTCH1, ANAPC4, BLID, MAST2, KDM2A, KCNK12, DLEC1, PELP1, CLTCL1,
RUBCNL, TYMP, ANXA1, VASH1, PLXNA3, RUNX3, TGFB1, CDC6, IGFBP7, POLR2G, CHGA, LGALS7B, HOXA1, DOK4, SLC2A1, MED10, CNN2, PPP1R7, RNF34, CASP14, MT1G, CDKN1A, KPNA2, CDK4, CD4,
MMP26, SEC14L2, KRAS, TRIM16, AADACL3, MTMR12, MMP14, CRIP1, CADM4, MIR21, ADGRE2, TMEM45A, COX5B, SPRR1A, NRAS, DIRAS3, APOD, MMP1, NMT2, RPL15, CINP, STS, PDYN, MT1B, EFL1,
HEATR6, SFRP1, CTNND1, NCAM1, NEK2, SMNDC1, S100A6, HMGN1, CCND2, ERBB4, DAP, ADAMTS16, GSTP1, EZH2, SULF1, BCL2L11, WDR77, LGALS3, ELF3, DSG2, TIMP3, DACT1, PGRMC2, AKAP4, NUSAP1,
DEPDC1, ACSBG1, MMP7, CXCR4, BAX, RBBP7, MIA3, SPAM1, IFNG, CYP4F22, FGFR1, CELSR1, S100P, NMU, ENO2, SDC1, MIR183, SLC12A2, RARB, TTL, ADH5, TOP2A, S100A8, TAP1, CDX2,
NRDC, CSTA, HOXC4, ANOS1, MSH2, SFRP5, NPTX1, RBPMS, VEGFD, CCNK, SPRR1B, CCNI, CCDC88A, KRT19, BCL9L, KIN, LHX6, DCD, ROBO1, KRT15, MTOR, S100A2, NOTCH4, NEUROD2, TIMP1,
EIF4EBP1, MIR145, HIF1A, MICB, F8, CCNE1, CDK11A, BACH1, CAV1, ECI1, ACVR1C, RNASE7, PRKCI, WT1, MCM7, ASPH, IGF2, IGHG1, RB1, KRT18, TP63, RAB27B, ID4, TIMM13, COL11A1,
PTGER4, ADAM9, ASPN, PSRC1, CA2, ANXA8, UPK1A, AKTIP, WASHC5, NKD1, SMARCC1, GPAT3, MYC, DHX9, RAB11A, SFRP4, RHOB, GLS2, MRC2, RACK1, HSD17B1, HOXA10, GLS, ID1, CBX7,
DLL4, CA12, VMP1, INPP4B, ANO7L1, MIR98, CDKN1B, SLC19A3, TRIP10, AKR1C3, KLHL21, MIR31, STK25, NKX2-1, JAG2, TERT, ST3GAL1, FASLG, HPSE, TGFBR2, VEGFC, EPS8, TIMP4, CD2BP2, UPK2,
CRLF1, ITGA1, EIF3A, NRF1, B4GALT6, LINS1, POMP, SLURP1, ICAM2, PPP2R2B, IFI44, EYA4, NBL1, SPARC, TBX1, TFAM, CLDN2, MIR210, TMPRSS3, MIR185, PLXNA1, CCAR2, RAB5A, CES1, TMPRSS15,
ICAM3, VWF, NBPF10, SELPLG, ITGA5, ELAVL3, GABRE, LXN, CD99, FUS, IFNA2, MIR221, YBX1, AMD1, EPHX1, HNMT, PABPC1, OXA1L, HNRNPA1, CTSB, TGM1, NDUFS3, CD74, CCND3, GH1,
AMY1B, AMY1A, AMY1C, ANGPTL6, PRMT5, HSP90AA1, PLIN3, WWOX, MT1A, FAM131C, NDUFS4, ARRB1, CDH4, ANGPTL2, FOXA1, NCOR2, OPCML, PDCD4, FSTL3, ALK, OPA1, OLFM4, TNFAIP6, GHR, HOXA11,
ITGA2, PLEKHG5, SIAH2, ANXA11, CCL19, IGF2R, FOXM1, POLB, NTM, MUC4, PDCD5, BIN2, CLEC2A, ECT2, PLAAT4, HECA, IFNGR2, LUM, ALOX15B, PRLR, LTBP1, CTNNB1, AKR1C4, FOXO4, EML4,
VANGL1, MIRLET7D, HHIP, XRCC5, TRPV3, NBPF8, ANXA7, NT5C2, MPG, CCNG1, CIP2A, GSTA3, CD207, GSTA2, GSTA4, POLK, PAX8, HLA-C, GSTA1, CELSR3, KRT13, IRF9, STAT5A, MUL1, SLC45A2,
HLA-G, TRPV2, AKAP12, CD40LG, CBLIF, SOX17, CD1B, LAMB3, CD200R1, ODC1, COX4I1, OSCAR, PPP1R14A, PTPRN2, KRT4, PF4, STMN1, HLA-DQB3, CYP26A1, ST6GAL1, TERF1, PAX2, MAGEA4, PPARG, PLA2G1B,
CCL27, BARD1, DAXX, CCNA1, TYR, HHAT, DKK3, NCOR1, MITF, CASP8, EZR, BAK1, RBMS1, DKC1, WIF1, SFRP2, CASP10, TFPI2, EBAG9, PHB1, APPL1, CFLAR, ZNF135, CST4, CD22,
ALAS1, FOS, SETD2, FSCN3, AXIN2, OCA2, FLG, COL17A1, PBX1, CD247, MMP3, TRPA1, SSTR1, OR10R2, FSCN2, CD200, KLK7, EEF1A1, SETD1A, HLA-B, PENK, TLR8, CARD17P, H2AX, IFNGR1,
DECR1, TNFSF10, MCM2, SGCA, SFTPD, LMNB1, TCHH, CXCR3, ICAM1, IHH, TRPV4, PSMC6, LORICRIN, WNT5A, SMAD4, KLK3, TCF3, MIR223, IL10, YY1, NDUFS7, KCNMA1, HLA-A, CSF3R, SMO,
TWIST1, SRC, NDRG1, FSCN1, SMAD2, PEBP1, DAPK1, ATM, ADCYAP1, CDC25C, OR10T2, LGALS7, MSLN, ABCC4, IFNA1, CSF2, IL2, SCGB1A1, PAK1, BNIP3, CCN5, HLA-DQB1, NRIP1
